Organism: Mus musculus
Source: DoRothEA, low-confidence levels D and E
Confidence scale: A (highest, curated) to E (lowest, predicted from motifs or co-expression)

Confidence E, positive mode of regulation (88):
- Fgfr3 (fibroblast growth factor receptor 3)
- Spint2 (serine protease inhibitor, Kunitz type 2)
- Arx (aristaless related homeobox)
- Cdh1 (cadherin 1)
- Cxadr (coxsackie virus and adenovirus receptor)
- Gprin2 (G protein regulated inducer of neurite outgrowth 2)
- Rims2 (regulating synaptic membrane exocytosis 2)
- Eps8l1 (EPS8 signaling adaptor L1)
- Elmo3 (engulfment and cell motility 3)
- Lamb3 (laminin, beta 3)
- Fam167a (family with sequence similarity 167, member A)
- Irx3 (Iroquois related homeobox 3)
- Muc5b (mucin 5, subtype B, tracheobronchial)
- Lcn12 (lipocalin 12)
- Baiap2l1 (BAI1-associated protein 2-like 1)
- Erbb4 (erb-b2 receptor tyrosine kinase 4)
- Proser2 (proline and serine rich 2)
- Chga (chromogranin A)
- Tmem61 (transmembrane protein 61)
- Ovol2 (ovo like zinc finger 2)
- Sbk1 (SH3-binding kinase 1)
- Cnfn (cornifelin)
- Krtcap3 (keratinocyte associated protein 3)
- Gabre (gamma-aminobutyric acid (GABA) A receptor, subunit epsilon)
- AI661453 (expressed sequence AI661453)
- Tmem139 (transmembrane protein 139)
- Irx4 (Iroquois homeobox 4)
- Dsp (desmoplakin)
- Map7 (microtubule-associated protein 7)
- Hook2 (hook microtubule tethering protein 2)
- Arfgef3 (ARFGEF family member 3)
- Dmkn (dermokine)
- Large2 (LARGE xylosyl- and glucuronyltransferase 2)
- Tmem125 (transmembrane protein 125)
- Muc15 (mucin 15)
- Tmem184a (transmembrane protein 184a)
- Il22ra1 (interleukin 22 receptor, alpha 1)
- Ptpn3 (protein tyrosine phosphatase, non-receptor type 3)
- Isl1 (ISL1 transcription factor, LIM/homeodomain)
- Mal2 (mal, T cell differentiation protein 2)
- Rab25 (RAB25, member RAS oncogene family)
- Traf4 (TNF receptor associated factor 4)
- Scnn1b (sodium channel, nonvoltage-gated 1 beta)
- Xdh (xanthine dehydrogenase)
- Cnksr1 (connector enhancer of kinase suppressor of Ras 1)
- Spint1 (serine protease inhibitor, Kunitz type 1)
- Tfap2c (transcription factor AP-2, gamma)
- Irf6 (interferon regulatory factor 6)
- Slc28a3 (solute carrier family 28 (sodium-coupled nucleoside transporter), member 3)
- Msln (mesothelin)
- Klc3 (kinesin light chain 3)
- Duox1 (dual oxidase 1)
- Tspan1 (tetraspanin 1)
- Plpp2 (phospholipid phosphatase 2)
- Gcnt2 (glucosaminyl (N-acetyl) transferase 2)
- Esrp2 (epithelial splicing regulatory protein 2)
- Celsr1 (cadherin, EGF LAG seven-pass G-type receptor 1)
- Esrp1 (epithelial splicing regulatory protein 1)
- Rorc (RAR-related orphan receptor gamma)
- Pip5kl1 (phosphatidylinositol-4-phosphate 5-kinase-like 1)
- Foxa1 (forkhead box A1)
- Mab21l4 (mab-21-like 4)
- Hsbp1l1 (heat shock factor binding protein 1-like 1)
- Trpv4 (transient receptor potential cation channel, subfamily V, member 4)
- Epb41 (erythrocyte membrane protein band 4.1)
- Nedd4l (neural precursor cell expressed, developmentally down-regulated gene 4-like)
- Irx1 (Iroquois homeobox 1)
- Galnt3 (polypeptide N-acetylgalactosaminyltransferase 3)
- Barx2 (BarH-like homeobox 2)
- Epha1 (Eph receptor A1)
- Capn12 (calpain 12)
- Cntn6 (contactin 6)
- Pkp1 (plakophilin 1)
- Ociad2 (OCIA domain containing 2)
- Lamc2 (laminin, gamma 2)
- Marveld2 (MARVEL (membrane-associating) domain containing 2)
- Ap1m2 (adaptor protein complex AP-1, mu 2 subunit)
- Epcam (epithelial cell adhesion molecule)
- Pkp3 (plakophilin 3)
- Prss22 (serine protease 22)
- Ccno (cyclin O)
- Rhpn2 (rhophilin, Rho GTPase binding protein 2)
- Cd164l2 (CD164 sialomucin-like 2)
- Gng4 (guanine nucleotide binding protein (G protein), gamma 4)
- Irx5 (Iroquois homeobox 5)
- Cdc42bpg (CDC42 binding protein kinase gamma)
- Sptbn2 (spectrin beta, non-erythrocytic 2)
- 2610528J11Rik (RIKEN cDNA 2610528J11 gene)

Transcription factor: Irx2 (Iroquois homeobox 2)
